Compound: (R)-alpha-Methylhistamine
Species: Homo sapiens
Database: Probes & Drugs

Targets (10):
- MEN1 (menin 1): biochemical pActivity 4.4
- ALDH1A1 (aldehyde dehydrogenase 1 family member A1): biochemical pActivity 4.45
- HRH3 (histamine receptor H3): agonist; biochemical pActivity 9.2; cellular pActivity 8.57
- GLA (galactosidase alpha): biochemical pActivity 4.2
- LEF: biochemical pActivity 4.9
- KMT2A (lysine methyltransferase 2A): biochemical pActivity 4.4
- HRH4 (histamine receptor H4): agonist; biochemical pActivity 6.9; cellular pActivity 6.4
- LMNA (lamin A/C): biochemical pActivity 5.2
- NFO: biochemical pActivity 4.75
- BLM (BLM RecQ like helicase): biochemical pActivity 4.9
